GO term: regulation of double-strand break repair
Species: Arabidopsis thaliana
Database: Gene Ontology annotations
Description: Any process that modulates the frequency, rate or extent of double-strand break repair.
Identifier: GO:2000779
Parent terms: is a regulation of DNA repair
Regulates: regulates double-strand break repair
Child terms with annotated genes: regulation of double-strand break repair via homologous recombination (5); negative regulation of double-strand break repair (1)
Aspect: biological process
Evidence codes: IBA biological aspect of ancestor

Genes annotated directly: involved in, IBA (5):
AT4G26630 AT3G48710 AT1G64253 AT5G55660 AT5G63550

Further genes annotated to more specific terms (5):
- AT1G08390 (recQ-mediated instability-like protein)
- AT1G79950 (RAD3-like DNA-binding helicase protein)
- FDM1 (XH/XS domain-containing protein)
- FDM2 (XH/XS domain-containing protein)
- IDN2 (XH/XS domain-containing protein)
